Organism: Homo sapiens
Source: ChEA3 tissue library, lymphatic
Content: genes co-expressed with the factor in samples of this tissue

Co-expressed genes (300):
ZNF626, ZNF675, ZNF708, MCPH1, ZNF141, ZNF891, ZNF493, LRCH3, ZNF551, ZNF28, TET3, FBXL20, ZNF587B, LRRC74B, ZNF714, ZNF585A, ZNF506, ZNF519, ZNF525, MCM9, SMG1, ZNF8, ZNF264, MORC3, GPR37L1,
RC3H1, AGO3, ZNF737, RPS6KB1, LRP2BP, ZNF765, PUS7L, USP6NL, ZNF383, ZNF37A, ZC3H6, ZNF417, DLEU1, TULP4, ERVW-1, JMJD1C, ZNF557, NPAP1, RP11-124L9.2, ZNF611, MAPKAPK5, TRIM72, ZNF808, ZNF583, CDK12,
GANC, ZNF791, ZNF788P, RBM12B, ZNF701, INO80D, RIC1, CTD-2245F17.3, BICD1, DDX25, DMAC2L, TNRC6B, POLK, RP11-10O17.1, EPC1, GYG2P1, CYB5R5, PGBD4, GTF2IP12, OLA1P3, ZNF766, ZC3H12B, ZNF555, ZSCAN12, KIAA2012,
GCC2, ZNF253, TMEM161B, ZNF568, UTY, METTL16, ZBTB20, SLC35E3, ZNF382, ZNF254, ASH1L, ATP10B, BPTF, MGA, AKAP13, BACH2, STK4, LCOR, MTAP, TUT4, DDX6, ALMS1, CEP97, RNF169, ACOT11,
NCOR1, ZNF148, RHBDD1, RAB3IP, ZNF398, HLA-V, GLYATL1B, RALGAPA1, EYS, ZNF527, ERV3-1, TYW5, ZNF233, KANSL1, ZNF736, USP34, DMXL1, ZNF483, BIRC6, CTD-2311M21.2, NCBP3, MAP3K1, BCLAF3, DHX36, TMF1,
PHC3, ZNF816, STRBP, NIN, BOD1L1, KCNRG, CCSER1, ZNF571, RP11-169L17.3, TEX9, PIAS1, ZNF813, ATP9B, SLCO5A1, ZNF268, ZNF66, LCORL, INO80, L3MBTL1, AKAP11, PDP2, ZNF805, TLR1, WDPCP, GPATCH2L,
ZNF347, KCNG1, MBD5, ERCC6L2, ZNF329, FAM120C, SMG1P7, ABRAXAS1, ZNF529, MED28, AK9, USF3, ZNF790, ZNF440, ZNF793, KMT2A, PCF11, ZNF260, SLC9A7, RNFT2, C4orf36, ZNF91, GTF2IP7, ZNF850, ZNF814,
ZNF605, NUAK2, CDKL5, NCOA3, ZBTB24, RP11-153M7.3, RP11-1277A3.2, KMT2C, MED13, ZNF860, ZIK1, TSPAN10, ZNF470, SLC60A2, SCAF11, NIPBL, HLA-L, CENPC, GUSBP2, TLR6, CSPG4P12, PSPC1, KDM5A, CROCCP3, CDC40,
GABPB2, VPS13B, ZNF549, SCIMP, RP11-950K24.2, TIAM2, ZNF256, BTBD18, PIKFYVE, SETD2, ZNF430, ZNF566, NFAT5, ZNF345, LINC01347, TLK2, NSD1, ZNF782, ZNF724, CCDC30, KRIT1, DOCK11, PFN1P2, MAP3K2, ZNF774,
SON, SMAD2, MYLK3, REL, PRDM2, RP11-646I6.3, ZNF594, RAD51B, CEP41, LRIG2, ALG10B, ZNF100, TMEM182, SP110, CREBRF, PHF20L1, LCLAT1, FTO, PXMP4, WDR93, FAM221A, HOATZ, RP11-162G10.1, PHF3, RPL7P52,
XKR4, KAT6A, ZNF674, TTC34, OPRD1, TMEM154, GLIPR1L2, ZNF431, SMG1P1, C12orf42, ZNF200, ZNF107, ZNF660, MYCBP2, SETBP1, YLPM1, AP4S1, SPDYE5, SCAND2P, RP3-449O17.1, RPL18P10, RPP14, RSBN1, PPP5D1P, LNPEP,
VPS53, ZSCAN30, TTN, RP11-1023L17.1, TET1, XKR9, USP24, ESR2, LLPH, C12orf76, RP11-18B3.2, CCDC144A, RPS16P5, AC140076.1, ZNF826P, RP11-58E21.1, FBXW8, HOOK3, TRAJ27, ZSCAN2, PHLPP2, RALGPS1, DUOX1, ZNF776, MAB21L3

Transcription factor: ZNF43 (zinc finger protein 43)
